Set: PMC10925886__F4
Species: Homo sapiens
Database: Harmonizome dataset PFOCR Pathway Figure Associations 2024
Description: Lymphocyte behaviors and functions by the circadian clock (Pathway Figure Optical Character Recognition, )
Study: PMC10925886
Link: https://pfocr.wikipathways.org/figures/PMC10925886__F4.html
Set type: pathway
Association: protein-pathway associations extracted from figures in published literature
Measurement: association by literature curation

Genes (8):
BCR, CCL21, CCR7, CLOCK, CMIP, IL10, NFIL3, S1PR1
